GO term: synaptic assembly at neuromuscular junction
Species: Homo sapiens
Database: Gene Ontology annotations
Description: The assembly of a synapse at a neuromuscular junction.
Identifier: GO:0051124
Parent terms: is a synapse assembly; is a neuromuscular junction development; is a developmental growth
Aspect: biological process
Evidence codes: IBA biological aspect of ancestor; IEA electronic annotation; ISS sequence or structural similarity; NAS non-traceable author statement

Genes annotated directly (6):
- LRP4 (LDL receptor related protein 4): involved in, ISS; IEA
- EFHC2 (EF-hand domain containing 2): involved in, IBA
- DAG1 (dystroglycan 1): involved in, IEA
- FBXO45 (F-box protein 45): involved in, NAS PMID:35535869
- SKP1 (S-phase kinase associated protein 1): involved in, NAS PMID:35535869
- MYCBP2 (MYC binding protein 2): involved in, NAS PMID:35535869

Complexes and other annotated entities (1):
- Non-canonical FBXO45-MYCBP2-SKP1 E3 ubiquitin ligase complex: involved in, NAS PMID:35535869
